# apical part of cell

Organism: Homo sapiens
Source: Harmonizome dataset COMPARTMENTS Curated Protein Localization Evidence Scores
Set type: cellular component
Association: protein-cellular component associations by integrating evidence from manual literature curation
Measurement: association by literature curation

The region of a polarized cell that forms a tip or is distal to a base. For example, in a polarized epithelial cell, the apical region has an exposed surface and lies opposite to the basal lamina that separates the epithelium from other tissue. (Gene Ontology, GO_0045177)

Genes (296):
SVBP, DUOX1, SLC26A4, SLC46A1, NAALADL1, AQP5, AQP2, AQP8, KCNMA1, EPB41L4B, SLC26A6, MAL2, AQP1, PARD3, SLC29A1, PFKM, ATP6V1B1, TCIRG1, AKAP7, CA2, ABCC2, SLC7A5, LCT, SLC23A1, NOD1,
SLC30A5, DSTYK, UMOD, CYP4A11, SLC3A2, AJAP1, CDC42, ATP6V0A4, HYAL2, SLC14A2, PATJ, CRB3, CRB1, C5AR1, CLIC4, C5AR2, ARHGEF18, DPEP1, CBLIF, SLC67A1, SLC23A2, PKHD1, MPDZ, SLC34A2, SI,
RHCG, SCNN1A, SLC11A2, ATP8B1, RAB14, GPR143, MYO5B, MGAM, CRIPTO, SLC17A3, DPP4, CYP4F2, CLCN5, HFE, TF, CIB1, MAL, MUC17, VASH1, IFIT5, TEK, NHS, SLC22A11, P2RX2, SLC22A12,
CFTR, TJP1, ATP6V0D2, EPCAM, NHERF4, NRG1, CD34, MSN, MARVELD2, SLC22A4, CUBN, THY1, CA4, IL6R, VCAM1, SLC22A5, CYP4F12, SLC22A13, PDGFRB, MUC13, PTPRO, LRP2, SLC12A3, AMN, SLC6A20,
BST2, EZR, SHROOM2, SHROOM4, SLC2A5, ADAM17, USH1C, ATP6V1E1, PLET1, MTDH, TCHP, CAV1, ENPEP, VANGL2, TLR9, STX3, SLC26A9, PODXL, RAB17, GPIHBP1, PTH1R, MUC1, ITPR3, SHROOM3, ANXA13,
ABCG5, DVL2, USH2A, FZD6, FZD1, FZD3, SHANK2, DYNC2LI1, FZD7, PSEN2, ABCG8, PSEN1, FZD2, SLC34A3, CLDN1, RDX, CLDN4, EDAR, DAB2, NEDD1, KCNN4, HSP90AB1, KISS1, SLC5A1, ACP3,
P2RX4, STXBP3, DSG1, DAB1, AFDN, CD300LG, ATP6V1A, LHFPL5, ACVR1, UPK3A, EDA, GJA1, SRR, F2RL2, CD55, P2RY1, EMP2, DRD3, CLDND1, CRHR1, ERBB2, P2RY4, ERBB3, MYO7A, PRKCI,
CD9, KCNA5, KCNA1, LGMN, OCLN, USP9X, RAB27A, GPSM2, BMPR2, ADCY10, ANO1, OTOA, UPK2, GM2A, UPK1B, ADGRG2, IFT88, STK39, GJB6, PROM1, ABCB11, RAB27B, SLCO2B1, FAP, SLC9A3,
SLC9A1, ITGA8, MIP, CHRNA7, PRKCZ, LZTS1, MYO6, TMEM114, PDPN, ATP2B2, S100G, PIP, SLC12A2, SLC4A7, SLC12A1, PRKCA, CDH1, NUMB, STC1, CHL1, KCNE4, SLC34A1, SPP1, TJP3, ATP6V0D1,
REEP6, CACNB3, GNAT1, GNAT3, TRPM6, OXTR, MLC1, KCNJ10, AKR1A1, TRPV5, PDZK1, ATP6V1C1, DYNC2H1, SLC25A27, FAT4, NUMA1, SLC10A2, DCHS1, ABCA7, ACY3, ATP1A1, TUBG1, CLCN3, NLRP5, MYO1A,
FN1, PTK2, PRKAA1, PARD6B, PARD6A, CDH2, SLC39A4, VAMP3, IGFBP2, APP, HAMP, ADRB2, HOMER1, HOMER2, FABP1, BTD, PLAT, GP2, KNCN, SLC26A3, NOX4, AMOTL2, AMOTL1, BYSL, EGFR,
AP2A1, ABCG2, SLC4A9, VAMP7, OOEP, CTNNB1, ATP1B2, ATP1B1, MYL12B, DDR2, DSG2, MGST1, CYBA, CHRFAM7A, NHERF1, NHERF2, NF2, SPTBN2, INSC, KCNK1, JAG1
